hsa-miR-492
Homo sapiens, Harmonizome dataset TargetScan Predicted Nonconserved microRNA Targets

microRNA 492. microRNAs (miRNAs) are short (20-24 nt) non-coding RNAs that are involved in post-transcriptional regulation of gene expression in multicellular organisms by affecting both the stability and translation of mRNAs. miRNAs are transcribed by RNA polymerase II as part of capped and polyadenylated primary transcripts (pri-miRNAs) that can be either protein-coding or non-coding. The primary transcript is cleaved by the Drosha ribonuclease III enzyme to produce an approximately 70-nt stem-loop precursor miRNA (pre-miRNA), which is further cleaved by the cytoplasmic Dicer ribonuclease to generate the mature miRNA and antisense miRNA star (miRNA*) products. The mature miRNA is incorporated into a RNA-induced silencing complex (RISC), which recognizes target mRNAs through imperfect base pairing with the miRNA and most commonly results in translational inhibition or destabilization of the target mRNA. The RefSeq represents the predicted microRNA stem-loop. [provided by RefSeq, Sep 2009] (NCBI Entrez Gene Database, 574449)

Link: http://www.targetscan.org/cgi-bin/targetscan/vert_70/targetscan.cgi?mirg=hsa-miR-492
Set type: microRNA
Association: target gene-microRNA associations predicted using nonconserved miRNA seed sequences
Measurement: association by computational motif search

Genes (287):
DGKI, BTNL3, RHOJ, CERS6, ARHGEF39, CLIP2, SH2D2A, TTN, VWA8, RBM4, LPAR4, SGSM3, VANGL1, SLC44A2, SRSF10, LAMTOR5, CIITA, SFRP1, MED16, KHNYN, ATP6V0D2, MRPS10, VSIG10, KCNB1, AHCY,
ZNF84, SRL, ADAM11, CYP7A1, XKR5, GPR15LG, NEK4, SLC5A10, TMPPE, RNF19A, LCE1C, TRIB3, YBEY, FRMPD4, ELF5, PLOD1, LAMP5, DCAF5, CCDC144A, ST6GAL1, FUT3, C11orf21, GORASP1, DNAAF11, UBALD2,
LRRC27, CHRNB2, NUDT2, DCHS1, COLGALT1, RALGAPA1, RIBC1, H2AB1, FAM170B, FOXJ1, PPFIBP2, DNAJC21, TMEM150C, KIF4A, H2AB3, DZIP1L, FAM180A, CBLB, GLT1D1, C2CD2, DHCR7, SGCA, IKBKE, HS6ST1, MAGEB16,
ANKRD6, MARVELD1, ORAI1, RNF133, SOX1, SPIN3, NWD2, SYTL4, CYB5R1, NUDT3, ORMDL3, WDR17, INF2, SLC25A34, AP2M1, ZNF2, HPSE2, RPS10-NUDT3, DLX1, AGO2, TMEM179, ZNF780A, C9, MEGF8, STARD7,
GPSM3, INPP5E, SLC30A3, PNPLA5, GDF5, GFI1, NDUFV3, PLEKHG4, MED22, FAM43A, CLDN19, TNS1, WDR5B, SPATA13, TOR4A, LSP1, LY6D, SCEL, RLN2, SEMA5B, KCNK15, GATA2, ELOVL6, FAM151B, CCDC40,
MED15, MYBPH, ASPHD2, NR1H2, UQCR10, CAPRIN1, ESRP2, NDST2, PNMA3, SNX33, NUCB1, SRGAP3, KRTAP2-2, TUT4, FAM169BP, ASIC2, PYCR2, SELPLG, MYOM3, GPR55, RPS27L, ZNF236, TCP10L2, PPME1, RNF103,
NAA11, EHMT1, HOXB4, MXD4, AP2B1, DYRK2, MAGEC1, NKAIN1, SBSPON, CMTM4, NAV2, FAM53B, ZCCHC17, PDGFD, EMB, G3BP2, KIF6, SERPINA5, MARCHF10, ALG12, GNAL, BSPRY, PSME4, RLN1, JUP,
EID2B, SNX27, ZBTB2, DHODH, CEBPG, CD109, MTTP, MARCKS, FNDC1, SYNPO2L, AGPAT3, WDR41, LPP, TYW5, SLC7A6, CD69, TLK1, ADAM12, CYP1B1, TMEM63A, SDC1, FAM216B, BTG2, GREM1, ADAM33,
B3GNT9, VPS53, NPTX2, HABP4, SLX4, GABRB1, ARHGAP44, TBL1X, TMPRSS11BNL, LAIR1, CPA4, JRK, SRGAP2, LAYN, KCNS1, MAGI2, CALHM1, CMKLR1, BAIAP2L1, IQSEC1, TPP1, ZC3H11A, COX15, MRM3, ENPP7,
GRHL2, CPLX4, CLEC4E, MSC, ASCC3, DDAH1, RP9, H2BC18, CAPZA1, CD83, ELOA, TEX261, TPM1, SBF1, KIF2B, NUDCD3, MRPS18A, TYRO3, TRIM66, WSCD2, RASL10B, ZC3H4, CATSPER3, PLEKHG4B, CCL21,
ZNF215, KCTD10, EMC4, FUT2, MRPS35, SLC25A19, TNRC18, PLEKHO2, SLC34A1, HEMK2, TYW3, CD8B, MGRN1, DNAJB5, ZFYVE1, PCDH11X, CLEC4F, CD47, CCDC149, MRPL11, RTN4RL1, PKLR, RPS6KA6, EIF4EBP2, MTFR1L,
HLA-DQB1, TMEM87A, APOL4, ZNF563, SHC4, IL1RN, FANCI, FNBP1, FYCO1, KIAA0825, ASPRV1, TRNP1
